Organism: Mus musculus
Source: Gene Ontology annotations
Aspect: biological process
Evidence codes: IEA electronic annotation; ISO sequence orthology

Genes annotated directly (1):
- Rap1a (Rap1a member of RAS oncogene family): involved in, ISO; IEA

GO term: response to antineoplastic agent
Any process that results in a change in state or activity of a cell or an organism (in terms of movement, secretion, enzyme production, gene expression, etc.) as a result of an antineoplastic agent stimulus. An antineoplastic agent is a substance that inhibits or prevents the proliferation of neoplasms.
Identifier: GO:0097327
Parent terms: is a response to chemical
